# Schistosomiasis Japonica

Organism: Homo sapiens
Source: Harmonizome dataset DisGeNET Gene-Disease Associations
Set type: disease
Association: gene-disease associations curated from genetic association studies
Measurement: genetic association by data aggregation from genome-wide association and other genetic association studies

Genes (23):
- IL17A (interleukin 17A)
- IRF5 (interferon regulatory factor 5)
- TGFB1 (transforming growth factor beta 1)
- THBS1 (thrombospondin 1)
- MAPKAP1 (MAPK associated protein 1)
- IL33R (interleukin 33 receptor)
- COL3A1 (collagen type III alpha 1 chain)
- IL33 (interleukin 33)
- TGM2 (transglutaminase 2)
- CTLA4 (cytotoxic T-lymphocyte associated protein 4)
- HAVCR2 (hepatitis A virus cellular receptor 2)
- SLCO6A1 (solute carrier organic anion transporter family member 6A1)
- CD28 (CD28 molecule)
- HPGDS (hematopoietic prostaglandin D synthase)
- IL5 (interleukin 5)
- COL1A1 (collagen type I alpha 1 chain)
- GSTK1 (glutathione S-transferase kappa 1)
- AK1 (adenylate kinase 1)
- CD38 (CD38 molecule)
- IFNG (interferon gamma)
- IL10 (interleukin 10)
- IL9 (interleukin 9)
- BATF3 (basic leucine zipper ATF-like transcription factor 3)

Link: https://www.disgenet.org/browser/0/1/0/C0036329
